Pemphigus
Homo sapiens, Enrichr library Jensen DISEASES

Set type: genes associated with a disease
Resource: http://diseases.jensenlab.org/

Genes (10):
EVPL, PLEC, ATP2C1, TNFRSF21, DSG3, A2ML1, DSP, PPL, CDH17, PKP3
